Organism: Homo sapiens
Source: Harmonizome dataset Phosphosite Textmining Biological Term Annotations
Set type: biological term
Association: protein-biological term associations by occurrence of biological term in abstracts of publications describing phosphosite on protein
Measurement: association by text-mining

Genes (93):
AAK1, ADD1, ADD2, AKT1, ATXN1, BRSK1, BRSK2, CACNA1C, CAMK1, CAMK2B, CDC20, CDK16, CDK5, CKAP4, CPEB1, CREB1, CTNNB1, CTNND2, DCX, DLG1, DLG4, DNER, DNM1, DPYSL2, EEF2,
EIF4G3, ELK1, ENAH, FMR1, GRIA1, GRIA2, GRIA3, GRIA4, GRIN1, GRIN2A, GRIN2C, GSK3B, ITPKA, KALRN, KCNA2, KCND2, KCNJ6, LRP4, LRRC7, MAP2, MAPK1, MAPK3, MAPT, MARCKS, MARK2,
MECP2, MEF2A, MTOR, NEFH, NEFL, NEUROD1, NEUROG2, NF2, NTRK2, PACSIN1, PAK1, PANX2, PARD6A, PDE10A, PI4KB, PIN1, PLCG1, PPP1CA, PPP1R17, PPP1R1B, PRKAA1, PRKCG, PSMC5, PTK2, PTPRT,
RAB11FIP5, RAB3IP, RACK1, RPS6, RPS6KB1, RPTOR, SCN2A, SDC2, SLC24A2, SNCA, SRR, STK11, STK38, STMN1, STMN2, SYN1, TIAM1, WASL

Gene set: dendrites
